# ZNF282

Organism: Homo sapiens
Source: miEAA, miRTarBase mature

microRNAs (14):
hsa-miR-1226-5p, hsa-miR-3177-3p, hsa-miR-320a-3p, hsa-miR-3616-3p, hsa-miR-4649-5p, hsa-miR-4721, hsa-miR-503-5p, hsa-miR-518f-3p, hsa-miR-6081, hsa-miR-6729-5p, hsa-miR-744-5p, hsa-miR-7846-3p, hsa-miR-92a-3p, hsa-miR-92b-3p
